# defense response to symbiont

Organism: Gallus gallus
Source: Gene Ontology annotations
Aspect: biological process
Evidence codes: IEA electronic annotation

Reactions triggered in response to the presence of a symbiont that act to protect or prevent damage to the host.

Genes annotated directly (2):
- JAK2 (Janus kinase 2): involved in, IEA
- RIPK2 (receptor interacting serine/threonine kinase 2): involved in, IEA

Further genes annotated to more specific terms (207):
A0A8V0X7S8 A0A8V0X8L8 A0A8V0XEJ0 A0A8V0XEJ5 A0A8V0XM33 A0A8V0Y5K4 A0A8V0Y5L9 A0A8V0YIF6 A0A8V0YIQ0 A0A8V0ZER3 A0A8V1A6N8 AKAP1 ALPK1 ANKRD17 APOA4 AQP4 ATAD3B AvBD10 AvBD11 AvBD12 AvBD13 AvBD14 AVD BBTN1 BBTN2
BPIFCB BSPRY C1orf106 C5 C6 C8A C8B C8G CALM1 CARD9 CATH1 CATH2 CATH3 CATHB1 CCL29 CCL30B CCL31 CCLI8 CCLL33 CD200 CD244 CD74 CGAS CH25H CIITA
COLEC10 COLEC11 CRPL1 CRPL2 CX3CL1 CXCL13 CXCL13L3 CYBA CYBC1 CYLD DAPK1 DHX15 DHX58 EIF2AK2 EIF4EBP3 EPRS EPX FCN2 FGB GAPDH GCH1 GNLY GRB2 GSN H2B-I
H2B-VII H2BC35 H2BC38 HIST1H2B5L HRG IFIH1 IFNA3 IFNAR1 IFNKL1 IFNL3A IFNLR1 IFNW1 IKBKE IL8L1 IL8L2 INFG IRAK4 IRF1 IRF5 IRF8 JAK1 JCHAIN KAT2A KIF5B KYNU
LOC100858177 LOC100859272 LOC101751153 LOC107050724 LOC112531052 LOC112532681 LOC121106526 LOC419276 LOC420374 LOC422426 LOC768614 LOC776018 LRRC15 LY86 LY96 LYST MASP1 MASP2 MELTF MFHAS1 MID2 MORC4 MYD88 MYO1F NFKB1
NFKBIZ NLRC5 NQO1 NUB1 OASL OTU OTUD4 P01875 PBLD PCASP1 PDE12 PHB2 PIK3R1 PIM1 PLD3 PLD4 PLEKHM2 PML PMLL POLR3A PTX3 Q9PRS8 RARRES2 REL RELA
RNASET2 RPS6KB1 SENP7 SERINC3 SETD2 SIN3A SKP2 SLC15A2 SLC22A5 SLC26A6 SMARCA5 SMPD1 STAT1 STAT2 STAT4 SXPH SYK TF TFEB TICAM1 TLR16 TLR3 TLR4 TLR5 TMEFF1
TMEM120A TMEM173 TRAF3 TRAF6 TRIM105 TRIM14 TRIM25 TRIM27.1 TRIM27.2 TRIM28 TRIM32 TRIM35 TRIM39.2 TRIM41 TRIM47 TRIM50 TRIM54 TRIM55 TRIM58 TRIM59 TRIM63 TRIM65 TRIM7.1 TRIM7.2 TRIM8
TYK2 UAP1 UBL7 USP20 USP44 WFDC2 ZDHHC1

Identifier: GO:0140546
Parent terms: is a defense response to other organism
Child terms with annotated genes: antimicrobial humoral response (36); innate immune response (187)
